ENS neurons, Intestine
Homo sapiens, ScType database

Tissue: Intestine

Expressed markers (15):
- RP11-672L10.2
- CEND1 (cell cycle exit and neuronal differentiation 1)
- STMN4 (stathmin 4)
- GCGR (glucagon receptor)
- TTC9B (tetratricopeptide repeat domain 9B)
- NEFL (neurofilament light chain)
- IQCJ (IQ motif containing J)
- PHOX2A (paired like homeobox 2A)
- GAL (galanin and GMAP prepropeptide)
- PDIA2 (protein disulfide isomerase family A member 2)
- SLC18A3 (solute carrier family 18 member A3)
- GRP (gastrin releasing peptide)
- DRGX (dorsal root ganglia homeobox)
- RP11-202H2.1
- HECW1-IT1 (HECW1 intronic transcript 1)
